Transcription factor: ELF5 (E74 like ETS transcription factor 5)
Species: Homo sapiens
Database: ChEA3 tissue library, endocrine glands
Content: genes co-expressed with the factor in samples of this tissue

Co-expressed genes (300):
PAX7, SALL4P7, MUC7, CAV3, CAPN6, APOA4, LRRC26, ANKRD2, FXYD3, ITPRID1, KERA, PRR27, MYL1, ABRA, XIRP1, KLHL41, BEST3, APOBEC2, SMPX, RP11-766F14.2, PPDPFL, TNMD, TCAP, ASB5, KLHL38,
MYOZ2, SOX10, AZGP1, LOC100421166, CILP, BPIFB2, DMBT1, CHRNG, TMPRSS11E, PERM1, DIPK1C, CRISP3, CLCA1, TMPRSS5, SMR3B, LRRC14B, LMOD2, MYH8, SGCG, MYPN, KRT23, SMTNL2, PDE4D, PITX2, ROPN1,
MYADML2, LDB3, MAB21L1, ACTA1, AC067940.1, RP4-791K14.2, SOX21, MYL11, BPIFA4P, ASB2, SCN7A, H3C6, RP11-797J4.1, HNRNPCL3, ANKRD34C, TLK1P1, CYCSP26, AC003002.4, OR10AE3P, GTF2F2P2, SETP3, RP11-554D15.2, CRCT1, HNRNPCL4, LRRC53,
LONRF2P2, BCRP8, ZNRF2P3, SUPT20HL1, GNAT2, H2AC10P, TGM7, FAM74A3, OR2K2, CH17-124M20.1, RP11-720N19.1, AC026954.6, AC011295.1, UCP3, MFAP5, TNNC2, RP11-54F2.1, PMS2P7, SAXO1, ASPN, DEFA4, ZP2, AL022578.1, FCF1P1, KLF1,
ATP6V1B1, TRAV10, SLC5A1, FOXA1, RP11-475E11.9, RP11-382B18.3, PXT1, APOA5, MYOM2, CTD-2006C1.13, FXYD1, RP11-336N8.3, CASQ2, AC005077.8, MYOM1, CDH15, CERS3, ZNF324B, RP11-259G18.1, RP11-311D14.1, TULP1, RBM14-RBM4, RHCG, OLFM4, TREHP1,
KLHL40, RP4-614C10.1, CKM, OVCH2, RPL12P2, RFESD, TRBV10-3, ADRB2, HRCT1, RP11-343C2.10, HDC, JPH2, CH17-270A2.2, CSRP3, RTL1, BTBD10P2, SOX2, RP11-90E9.1, SOX3, PADI2, CLC, RPS6P7, FBXO39, GSC, RP11-573M3.3,
WNT2, CACNG1, CFTR, PMS2CL, RP11-211G3.2, H1-3, KRT4, CCT6B, ZG16B, NEB, PYGM, RP11-578F21.1, BNIP3P39, ANKRD34A, TFAP2B, MYH2, H4C13, TRIM80P, MYH7, HSD11B1, CCL28, HOXA13, RP11-3K24.3, C12orf42, H3C11,
AL590762.11, U91328.2, AC003002.6, LNP1, H3-7, MB, RNF39, H2BC20P, MYO18B, UBTFL8, MTCO1P48, AC004076.9, CTD-3222D19.2, CDC42P1, TRAV26-2, C2CD4B, MLIP, KRT6B, MESTP1, PMS2P1, FP325317.1, SUMO2P17, TMOD4, TRAV4, TXLNB,
RP11-723O4.6, ENPP7P2, CAPNS2, NKX2-3, LALBA, SPRR3, UGT2B28, PACSIN1, AC092570.3, H2AC19, CALML5, PKDCC, ANKRD36BP1, ADRB1, H2AC12, RAB4B-EGLN2, AC008694.3, RP11-540D14.8, PON3, SLCO5A1, CIMAP1A, RP11-195F19.5, HMGB3P22, RPL7P3, FAM3D,
SLC26A3, PMS2P2, TRIM13, H4C16, CTD-2224J9.8, LACRT, SEPTIN7P9, CSF3, SMYD1, RP11-350D17.3, LIN28AP1, VN1R83P, C6orf58, FBXO40, IRX1, SDR16C5, SIX6, JPH1, CA3, ADGRF3, AC008268.2, ANGPTL7, PDLIM3, DNAJB4, ADCYAP1,
NANOGNBP2, AC099535.4, ATP1A2, EIF1AD, ING1, PRODH, RPL3L, GASK1A, CLDND2, PKDREJ, C19orf81, PPP1R3A, PI16, H2BC16P, MEOX2, H2BC21, PCARE, NPPC, SNHG33, RP11-455G16.1, KLF9, PACSIN3, ABCB5, RYR1, SPDEF,
OBSCN, NPM1P24, RP11-383G6.4, THBS4, EAPP, GPC3, TUBA5P, ZC3H11B, TIMM23B, ARHGAP11B, SOSTDC1, PPM1B, COX6A2, CTD-2554C21.1, PCDHB6, MFSD8, CRYBB3, PIP, RP11-268I9.1, RBFOX1, HNRNPA1P69, SLU7, EHF, RTL3, TLE4
